# Ectodermal dysplasia-skin fragility syndrome

Organism: Homo sapiens
Source: Orphanet rare diseases and associated genes

Epidermolysis bullosa simplex due to plakophilin deficiency (EBS-PD) is a suprabasal subtype of epidermolysis bullosa simplex (EBS) characterized by generalized superficial erosions and less commonly blistering.

Associated genes (1):
- PKP1 (plakophilin 1): disease-causing germline mutation(s) (loss of function), PMID:19945625

Identifier: ORPHA:158668
Parent terms: is a Ectodermal dysplasia syndrome
